GO term: complement component C3a binding
Species: Rattus norvegicus
Database: Gene Ontology annotations
Description: Binding to a C3a product of the complement cascade.
Identifier: GO:0001850
Parent terms: is a complement binding
Aspect: molecular function
Evidence codes: IDA direct assay; ISO sequence orthology

Genes annotated directly (2):
- C3ar1 (complement C3a receptor 1): enables, IDA PMID:15292245; IDA PMID:9464274
- Phb1 (prohibitin 1): enables, ISO
